Organism: Bos taurus
Source: Gene Ontology annotations
Aspect: cellular component
Evidence codes: IBA biological aspect of ancestor; IEA electronic annotation; ISS sequence or structural similarity

Genes annotated directly (5):
- ABRAXAS2: part of, ISS; IEA
- BABAM1: part of, IEA; ISS; IBA
- BABAM2: part of, IEA; ISS
- BRCC3 (BRCA1/BRCA2-containing complex subunit 3): part of, IEA; ISS; IBA
- SHMT2 (serine hydroxymethyltransferase 2): part of, IEA; ISS

GO term: BRISC complex
A protein complex that contains the FAM175B/ABRO1, BRCC3/BRCC36, BRE/BRCC45 and MERIT40/NBA1 proteins, and specifically cleaves K63-linked polyubiquitin chains.
Identifier: GO:0070552
Parent terms: is a nuclear protein-containing complex
